# hypomyelinating leukodystrophy 2

Organism: Rattus norvegicus
Source: Rat Genome Database disease ontology annotations
Evidence codes: ISO sequence orthology; ISS sequence or structural similarity

A hypomyelinating leukodystrophy characterized by autosomal recessive inheritance of nystagmus, impaired motor development, ataxia, choreoathetotic movements, dysarthria, and progressive spasticity that has material basis in homozygous or compound heterozygous mutation in the GJC2 gene on chromosome 1q42.

Genes annotated directly (2):
- Gcdh (glutaryl-CoA dehydrogenase): ISO from ClinVar PMID:10699052
- Gjc2 (gap junction protein, gamma 2): ISO from OMIM; ISO from ClinVar PMID:15192806; ISO PMID:15192806; 6 more

Identifier: DOID:0060787
Synonyms: HLD2; Pelizaeus-Merzbacher-Like disease, 1; Pelizaeus-Merzbacher-like disease due to GJC2 mutation; PMLD1
Parent terms: is a autosomal recessive disease; is a hypomyelinating leukodystrophy
